Organism: Homo sapiens
Source: DISEASES (Jensen lab), knowledge channel; confidence from 1 to 5

Genes annotated directly (1):
- FOXN1 (forkhead box N1): confidence 5, MedlinePlus

Term: T-cell immunodeficiency, congenital alopecia, and nail dystrophy
A severe combined immunodeficiency characterized by congenital alopecia, severe T-cell immunodeficiency, and ridging, pitting or curving of all nails that has material basis in homozygous mutation in the FOXN1 gene on chromosome 17q11-q12.
Identifier: DOID:0060769
Synonyms: alymphoid cystic thymic dysgenesis; congenital alopecia and nail dystrophy associated with severe functional T-cell immunodeficiency; Pignata Guarino syndrome; severe T-cell immunodeficiency-congenital alopecia-nail dystrophy syndrome; winged helix deficiency
Parent terms: is a autosomal recessive disease; is a physical disorder; is a nail disease; is a severe combined immunodeficiency; is a alopecia
